Relations of Homo sapiens POLL in curated interaction databases, through Pathway Commons

POLL interacts with APP (BioGRID) [PMID 21244100, 21832049]; BCKDHA (IntAct/BioGRID) [PMID 27173435]; BCKDHB (IntAct/BioGRID) [PMID 27173435]; CCNDBP1 (IntAct/BioGRID) [PMID 32296183]; CDK1 (BioGRID) [PMID 16174846]; CDK2 (BioGRID/HPRD) [PMID 16174846, 22370481]; CLYBL (BioGRID) [PMID 33961781]; CMTM5 (IntAct/BioGRID) [PMID 32296183]; CST4 (IntAct/BioGRID) [PMID 26186194, 28514442, 33961781]; DCUN1D1 (IntAct/BioGRID) [PMID 21145461]; DNASE1L2 (BioGRID) [PMID 33961781]; FAM9B (IntAct/BioGRID) [PMID 25416956, 31515488]; FSD2 (IntAct/BioGRID) [PMID 25416956]; GOLGA6L9 (IntAct/BioGRID) [PMID 32296183]; H2BC13 (IntAct/BioGRID) [PMID 30021884]; H2BC21 (IntAct/BioGRID) [PMID 30021884]; HMBOX1 (IntAct/BioGRID) [PMID 32296183]; HNF4A (BIND) [PMID 14988562]; HUWE1 (BioGRID) [PMID 22370481]; IGHA1 (IntAct) [PMID 28514442]; IMPDH1 (BioGRID) [PMID 26186194]; INKA2 (BioGRID) [PMID 33961781]; KRT16 (IntAct/BioGRID) [PMID 32296183]; KRT19 (IntAct/BioGRID) [PMID 32296183]; KRT27 (IntAct/BioGRID) [PMID 32296183].
POLL interacts with KRT40 (IntAct/BioGRID) [PMID 25416956]; KRTAP10-3 (BioGRID) [PMID 25416956]; KRTAP10-7 (IntAct/BioGRID) [PMID 25416956]; LACRT (IntAct/BioGRID) [PMID 26186194, 28514442, 33961781]; LCN2 (IntAct/BioGRID) [PMID 32296183]; LDOC1 (IntAct/BioGRID/HPRD) [PMID 16189514, 31515488]; LTF (IntAct/BioGRID) [PMID 26186194, 28514442, 33961781]; MAGEA12 (IntAct/BioGRID) [PMID 25416956, 32296183]; MAGEA2 (IntAct/BioGRID) [PMID 32296183]; MAGEA2B (IntAct/BioGRID) [PMID 32296183]; MAL2 (IntAct/BioGRID) [PMID 32296183]; MCC (IntAct/BioGRID) [PMID 32296183]; MDFI (IntAct/BioGRID) [PMID 32296183]; MED1 (IntAct/BioGRID) [PMID 26186194, 28514442, 33961781]; MUTYH (IntAct/DIP) [PMID 19820168]; NOSIP (IntAct/BioGRID) [PMID 26186194, 28514442, 33961781]; PCNA (BioGRID/HPRD) [PMID 11784855, 12081642, 12368291]; PGK2 (BioGRID) [PMID 33961781]; PICK1 (IntAct/BioGRID) [PMID 32296183]; PNMA1 (IntAct/BioGRID) [PMID 25416956]; PPIA (BioGRID) [PMID 26186194, 28514442]; PPIE (BioGRID) [PMID 33961781]; PRKD3 (IntAct/BioGRID) [PMID 32296183]; QNG1 (IntAct/BioGRID) [PMID 26186194, 28514442, 33961781]; REV1 (HPRD) [PMID 14657033].
POLL interacts with RIOX2 (IntAct/BioGRID) [PMID 26186194, 28514442, 33961781]; RPA1 (IntAct/BioGRID/HPRD) [PMID 17507928, 27173435]; RPA2 (IntAct/BioGRID) [PMID 27173435]; RPA3 (IntAct/BioGRID) [PMID 27173435]; SCGB1D1 (IntAct/BioGRID) [PMID 26186194, 28514442]; SEMG1 (IntAct/BioGRID) [PMID 26186194, 28514442, 33961781]; SEMG2 (IntAct/BioGRID) [PMID 26186194, 28514442, 33961781]; SERPINB4 (IntAct/BioGRID) [PMID 28514442, 33961781]; SSRP1 (IntAct/BioGRID) [PMID 27173435]; SSX2IP (IntAct/BioGRID) [PMID 25416956]; SULT1C2 (IntAct/BioGRID) [PMID 26186194, 28514442, 33961781]; SUPT16H (IntAct/BioGRID) [PMID 27173435]; SYN2 (IntAct/BioGRID) [PMID 26186194, 28514442, 33961781]; TFCP2 (IntAct/BioGRID) [PMID 25416956]; TFIP11 (IntAct/BioGRID) [PMID 25416956, 31515488]; TNFRSF10D (IntAct/BioGRID) [PMID 32296183]; TOP3B (BioGRID) [PMID 35748872]; TRIM23 (IntAct/BioGRID) [PMID 25416956]; UBC (IntAct) [PMID 18688254]; UBE2D1 (BioGRID) [PMID 17588522]; UBE2D2 (BioGRID) [PMID 17588522]; UBE2D3 (BioGRID) [PMID 17588522]; UBE2E1 (BioGRID) [PMID 17588522]; UBE2H (BioGRID) [PMID 17588522]; WRN (IntAct/BioGRID) [PMID 27173435].
POLL interacts with XRCC1 (IntAct) [PMID 18971944]; ZRANB1 (IntAct/BioGRID) [PMID 32296183].